# NSL complex

Organism: Homo sapiens
Source: Harmonizome dataset GO Cellular Component Annotations 2025
Set type: cellular component
Association: gene-cellular component associations from curated gene annotations
Measurement: association by literature curation

A histone acetyltransferase complex that catalyzes the acetylation of a histone H4 lysine residues at several positions. In human, it contains the catalytic subunit MOF, NSL1/KIAA1267, NSL2/KANSL2, NSL3/KANSL3, MCRS1, PHF20, OGT1, WDR5 and HCF1. (Gene Ontology, GO_0044545)

Genes (11):
- HCFC1 (host cell factor C1)
- OGT (O-linked N-acetylglucosamine (GlcNAc) transferase)
- KANSL2 (KAT8 regulatory NSL complex subunit 2)
- KAT8 (lysine acetyltransferase 8)
- PHF20 (PHD finger protein 20)
- KANSL1 (KAT8 regulatory NSL complex subunit 1)
- MCRS1 (microspherule protein 1)
- KANSL1L (KAT8 regulatory NSL complex subunit 1 like)
- PHF20L1 (PHD finger protein 20 like 1)
- WDR5 (WD repeat domain 5)
- KANSL3 (KAT8 regulatory NSL complex subunit 3)

Link: http://amigo.geneontology.org/amigo/term/GO:0044545
